Organism: Homo sapiens
Source: ChEA3 tissue library, endocrine glands
Content: genes co-expressed with the factor in samples of this tissue

Co-expressed genes (300):
CTD-2554C21.1, HCRTR1, U91328.2, RNF39, H3-7, ANKRD34A, TEX22, CRCT1, C10orf62, RP11-536C10.12, AC003002.4, BPIFA4P, HNRNPCL3, GNAT2, SETP3, OR10AE3P, CYCSP26, CH17-124M20.1, BCRP8, GTF2F2P2, RP11-554D15.2, LONRF2P2, AC011295.1, HNRNPCL4, TGM7,
AC026954.6, OR2K2, H2AC10P, ZNRF2P3, SAXO1, AC067940.1, TMPRSS5, LRRC53, SUPT20HL1, RP11-54F2.1, CLCA1, APOA5, SOX21, ADRB2, TLK1P1, PITX2, FAM74A3, MYADML2, FCF1P1, DIPK1C, TRAV10, PPDPFL, RP11-720N19.1, AL022578.1, PXT1,
SGCG, TMPRSS11E, ANKRD34C, RP11-382B18.3, KLF1, DEFA4, ROPN1, RP11-475E11.9, ZNF324B, RFESD, AC005077.8, RP11-259G18.1, FXYD3, HRCT1, RP11-311D14.1, RP4-614C10.1, RBM14-RBM4, TRBV10-3, RP11-336N8.3, FCGR2A, ADGRF3, NPM1P14, PMS2P7, BTBD10P2, CERS3,
RP11-343C2.10, SMR3B, MAB21L1, FOXA1, RP4-791K14.2, SOX3, NDUFS7, KLHL38, FBXO39, SOX2, RP11-797J4.1, RP11-90E9.1, APOA4, H3C6, HDC, SNHG33, TREHP1, CHST8, FXYD1, TRIM80P, RP11-573M3.3, CTD-2006C1.13, HOXA13, RPL12P2, BNIP3P39,
HSD11B1, HMGB3P22, AC003002.6, PACSIN1, CLC, MAGED4, SPRR3, TNMD, H2BC20P, PACSIN3, GSC, SUMO2P17, AC092570.3, RP11-211G3.2, TULP1, SOX10, KRT6B, LNP1, TRAV26-2, MYPN, RP11-540D14.8, CDC42P1, CTD-3222D19.2, TRAV4, ENPP7P2,
SLC26A3, PCDHB6, ASPN, RPS6P7, RP11-195F19.5, H4C16, ANKRD36BP1, AC008268.2, C12orf42, UBTFL8, UCP3, LRRC14B, CAPNS2, CTC1, CTD-2224J9.8, RTL1, FASTKD4, PLET1, VN1R83P, WRAP53, SMPX, HES7, RP11-3K24.3, RBAK-RBAKDN, H2BC21,
AC008694.3, SDR16C5, WBP1, C2CD4B, RBFOX1, CIMAP1A, NKX2-3, RAB4B-EGLN2, C2orf42, METTL15P1, EGFLAM, SCUBE2, MTCO1P48, AC004076.9, AC099535.4, PRPF3, TFAP2B, CDC5L, RPL3, CCNK, SDR42E2, NPM1P24, UST, ASB2, SEPTIN7P9,
PMS2P2, FP325317.1, LIN28AP1, PMS2CL, BLTP3A, ABRA, SLC39A2, LOC100421166, PAX7, SCAND3, ADRB1, SNHG32, SLU7, RANBP1, B3GALT4, CSKMT, AL590762.11, EAPP, H2AC12, CRYBB3, NOP58, DNAJB12, RTL3, RNF43, ATF1,
NANOGNBP2, CAV3, RP11-578F21.1, CCT6A2P, ABC13-47656900H15.1, TMEM45B, DNAJB4, PCARE, CH17-270A2.2, UBAP2, PPP1R26P1, TMC5, RP11-345J4.3, GNL3, BEST3, RP11-196G11.1, OR13E1P, H3C11, PIK3R5, RP11-383G6.4, SETP5, C6orf52, ZSCAN16, CCAR1, COX7C,
NTF4, RACK1, KCNE4, C19orf81, PUS1, CSF3, ANKRD2, CACNG1, WNT2, H2AJ, NPPC, TRO, SALL4P7, PMS2P1, MMP23B, ELF5, HES1, AICDA, RP11-268I9.1, DKC1, TLE4, ADCYAP1, TRIM13, AC069368.3, KB-67B5.12,
AC092066.6, RP11-277E18.2, RP11-98H4.1, AC010646.3, RP11-286H14.4, RHOQP3, ABCF3, OLFM4, ZNF263, PPP1R1AP1, TUBB2B, TMEM107, ZC3H11B, CCR10, C12orf57, HERC2P10, HMGB3P24, TRIM60P17, ABCB5, XRCC6P3, AC005154.8, CTC-441N14.4, RP11-441M10.1, ITPRID1, PKDREJ,
RP11-74M13.5, FAR1P1, CTD-2535L24.2, EN2, ZNF8-ERVK3-1, AC021106.1, CROCCP4, RAB1C, LCNL1, SKA2P1, RP1-317E23.6, ZNF133, RP1-136J15.5, DDX39B, TTC33, EEF1DP2, ALDOB, H2BC16P, RP11-1217F2.9, CHRNG, GPC3, TRAF6, NAP1L1P2, SLC9C2, IRAK3

Transcription factor: ZGPAT (zinc finger CCCH-type and G-patch domain containing)
